Relations of Homo sapiens NAALADL2 in MSigDB transcription factor motif sets, through Pathway Commons

NAALADL2 has its expression controlled by ATP12A; ETS2; FOXD1; FOXO4; HNF1A; IRF1; LEF1; PAX4; POU1F1; VSX1; ZEB1.